MRPS21 (Homo sapiens): relations recorded in MSigDB transcription factor motif sets

MRPS21 has its expression controlled by ELK1; ESRRA; GABPA; GABPB2; SRF.